# PMC10298332__F5

Organism: Homo sapiens
Source: Harmonizome dataset PFOCR Pathway Figure Associations 2024
Set type: pathway
Association: protein-pathway associations extracted from figures in published literature
Measurement: association by literature curation

The C-type lectin pathway by M-glucans (Pathway Figure Optical Character Recognition, )

Genes (12):
- BCL3 (BCL3 transcription coactivator)
- CBLB (Cbl proto-oncogene B)
- CCL17 (C-C motif chemokine ligand 17)
- CCL22 (C-C motif chemokine ligand 22)
- CYLD (CYLD lysine 63 deubiquitinase)
- IRF1 (interferon regulatory factor 1)
- LSP1 (lymphocyte specific protein 1)
- MDM2 (MDM2 proto-oncogene)
- RELB (RELB proto-oncogene, NF-kB subunit)
- RHOA (ras homolog family member A)
- SYK (spleen associated tyrosine kinase)
- TNF (tumor necrosis factor)

Study: PMC10298332
Link: https://pfocr.wikipathways.org/figures/PMC10298332__F5.html
